Organism: Canis lupus familiaris
Source: Gene Ontology annotations
Aspect: biological process
Evidence codes: IEA electronic annotation

Genes annotated directly (1):
- CDADC1 (cytidine and dCMP deaminase domain containing 1): involved in, IEA

GO term: dUTP biosynthetic process
The chemical reactions and pathways resulting in the formation of dUTP, deoxyuridine (5'-)triphosphate.
Identifier: GO:0006229
Synonyms: dUTP anabolism; dUTP biosynthesis; dUTP formation; dUTP synthesis
Parent terms: is a deoxyribonucleoside triphosphate biosynthetic process; is a pyrimidine deoxyribonucleoside triphosphate biosynthetic process; is a pyrimidine deoxyribonucleotide biosynthetic process; is a dUTP metabolic process
